polarized epithelial cell differentiation
Mus musculus, Gene Ontology annotations

The process in which a relatively unspecialized cell acquires specialized features of a polarized epithelial cell. The polarized epithelial cell can be any of the cells within an epithelium where the epithelial sheet is oriented with respect to the planar axis.

Identifier: GO:0030859
Parent terms: is a epithelial cell differentiation; part of morphogenesis of a polarized epithelium
Child terms with annotated genes: establishment of epithelial cell apical/basal polarity (19)
Aspect: biological process
Evidence codes: IEA electronic annotation; IMP mutant phenotype; ISO sequence orthology; ISS sequence or structural similarity

Genes annotated directly (5):
- Scrib (scribbled planar cell polarity): involved in, IEA; ISO
- Dlg5 (discs large MAGUK scaffold protein 5): acts upstream of or within, IMP (occurs in cerebral aqueduct; results in acquisition of features of ependymal cell) PMID:17765678; IMP (occurs in collecting duct; results in acquisition of features of kidney collecting duct epithelial cell) PMID:17765678
- Rab10 (RAB10, member RAS oncogene family): involved in, ISS
- Trp63 (transformation related protein 63): acts upstream of or within, IMP (occurs in trachea epithelium; results in acquisition of features of ciliated epithelial cell) PMID:15189821; IMP (occurs in esophagus basal epithelium; results in acquisition of features of ciliated epithelial cell) PMID:15189821
- Zdhhc7 (zinc finger, DHHC domain containing 7): involved in, ISS; IEA; ISO

Further genes annotated to more specific terms (19):
- Camsap3 (calmodulin regulated spectrin-associated protein family, member 3)
- Cdc42 (cell division cycle 42)
- Crb3 (crumbs family member 3)
- Fat1 (FAT atypical cadherin 1)
- Foxf1 (forkhead box F1)
- Ift20 (intraflagellar transport 20)
- Lama1 (laminin, alpha 1)
- Msn (moesin)
- Myo9a (myosin IXa)
- Nherf1 (NHERF family PDZ scaffold protein 1)
- Ophn1 (oligophrenin 1)
- Ptk7 (PTK7 protein tyrosine kinase 7)
- Rhoa (ras homolog family member A)
- Sh3bp1 (SH3-domain binding protein 1)
- Spag6l (sperm associated antigen 6-like)
- Syne4 (spectrin repeat containing, nuclear envelope family member 4)
- Tcf15 (transcription factor 15)
- Ttc8 (tetratricopeptide repeat domain 8)
- Wnt5a (WNT family member 5A)
